GO term: negative regulation of mast cell degranulation
Species: Rattus norvegicus
Database: Gene Ontology annotations
Description: Any process that stops, prevents, or reduces the rate of mast cell degranulation.
Identifier: GO:0043305
Synonyms: down regulation of mast cell degranulation; down-regulation of mast cell degranulation; downregulation of mast cell degranulation; negative regulation of mast cell granule exocytosis
Parent terms: is a negative regulation of myeloid leukocyte mediated immunity; is a negative regulation of leukocyte degranulation; is a regulation of mast cell degranulation
Regulates: negatively regulates mast cell degranulation
Aspect: biological process
Evidence codes: IEA electronic annotation; IMP mutant phenotype; ISO sequence orthology

Genes annotated directly (7):
- Cd300a (Cd300a molecule): acts upstream of or within, ISO | involved in, ISO
- Cd84 (CD84 molecule): involved in, IEA; ISO
- Foxf1 (forkhead box F1): acts upstream of or within, ISO
- Hmox1 (heme oxygenase 1): involved in, IMP PMID:17234154
- Il13ra2 (interleukin 13 receptor subunit alpha 2): acts upstream of or within, ISO
- Lgals5 (galectin 5): involved in, ISO
- Rabgef1 (RAB guanine nucleotide exchange factor 1): acts upstream of or within, ISO
